mastocytosis
Homo sapiens, DISEASES (Jensen lab), knowledge channel; confidence from 1 to 5

A heterogenous group of disorders characterized by the abnormal increase of MAST CELLS in only the skin (MASTOCYTOSIS, CUTANEOUS), in extracutaneous tissues involving multiple organs (MASTOCYTOSIS, SYSTEMIC), or in solid tumors (MASTOCYTOMA).

Identifier: DOID:350
Synonyms: Mast Cell Disease; Mast-Cell Diseases; mast cell hyperplasia; Mastocytoses
Parent terms: is a skin disease; is a Connective Tissue Neoplasms; is a leukocyte disease
Child terms with annotated genes: systemic mastocytosis (6)

Genes annotated directly: confidence 5, MedlinePlus (6):
TET2, KIT, DNMT3A, RUNX1, SRSF2, ASXL1
